regulation of T-helper 17 cell differentiation (GO:2000319)
Homo sapiens, miEAA, GO Annotations indirect mature

microRNAs (28):
hsa-miR-1226-3p, hsa-miR-1289, hsa-miR-155-5p, hsa-miR-1825, hsa-miR-199a-3p, hsa-miR-199a-5p, hsa-miR-199b-5p, hsa-miR-203a-5p, hsa-miR-26b-5p, hsa-miR-3169, hsa-miR-3178, hsa-miR-3190-3p, hsa-miR-3202, hsa-miR-3960, hsa-miR-4266, hsa-miR-4302, hsa-miR-4486, hsa-miR-4515, hsa-miR-4533, hsa-miR-4695-5p, hsa-miR-4743-5p, hsa-miR-4779, hsa-miR-5087, hsa-miR-6134, hsa-miR-663a,
hsa-miR-6755-5p, hsa-miR-6781-5p, hsa-miR-8072
